HMX3 (H6 family homeobox 3)
Homo sapiens, ChEA3 tissue library, retina

Content: genes co-expressed with the factor in samples of this tissue

Co-expressed genes (300):
ECEL1P3, PZP, TPT1P12, SPINK13, H2AC19, TESC, TLX3, ABCC2, MISP, SPINK6, ALPP, CTC-295J13.3, PAGE1, C11orf86, ALPI, HOXA10-HOXA9, AKAP8P1, CBY3, CT83, HOXA11, MAGEB2, H3C15, H3C14, MRPS35P3, OSBPL5,
PRSS21, HOXA13, S100P, HOXC11, MYZAP, RNF223, ALPG, PCSK9, MAGEA3, RP11-470B22.1, RP3-406C18.1, CPS1, PSCA, RAP2CP1, ART1, RPS24P17, KCNK15, H4C9, DUSP9, EPPK1, RP11-599B13.9, SLC12A3, RP11-748H22.1, TNFSF9, MAGEB6,
FOXN1, RP11-736N17.9, NUP98, AC092570.1, MAGEA6, CD55, BST2, HOXA10, H1-1, BIK, POU2AF2, H3C13, H3C4, PTGES, IGHV1OR15-4, RP11-361C13.1, GDA, RRM1, CCN5, EPGN, RP11-313M3.1, SSU72P6, RP11-471M2.4, H2AC12, HOXC13,
PRR23A, SLC25A24P1, AC087762.1, PNKDP1, ZFHX3, MTND3P1, H3C10, MAGEA9, RNF182, PTMAP4, NPY4R2, HOXC10, EIF1P4, RP11-144G6.13, RP11-762N20.1, AC006130.4, AC016577.1, SAPCD2P3, RP11-775A1.2, RNY4P13, MFSD12, RPL18P13, PKP3, LY6K, RP11-666O2.4,
ASS1P1, MCRIP2P1, AGFG2, MSLNL, STUM, H4C14, CTB-159G17.4, RP1-85D24.1, ENPP7, TMEM238, PRR25, CH17-38B12.4, ZNRF2, PRAC2, CYP3A7, MRPL35P1, SSU72L4, RHOG, CTD-2139B15.1, HMGN1P16, SLC7A5P2, NPY4R, DNMT3L, GLP2R, RP11-864G5.8,
LGALS9B, CD24P2, RP11-460N20.3, EVPLL, SNX18P2, RNF225, RP11-810P12.1, EN2, H2BC15, H4C11, CTD-3222D19.2, S100A4, MAGEB17, FRAT2, RP1-142F18.2, H2AC21, RP1-4G17.5, MYPN, CLDN7, H4C1, IGFL1P1, PDE1A, TFR2, VTI1BP4, PASD1,
MSLN, H2BC12, CDYL2, RP11-712L6.8, TEKTIP1, NXPE2, SSTR1, CH507-9B2.2, AVPI1, FZD10, RP11-589M2.1, SNRPCP5, RP1-169K13.3, CFD, RP13-766D20.1, RNF168, HPDL, SIX2, H3C8, NKX2-3, ECEL1P1, GJB3, RP5-862P8.2, AC009133.22, HOXA6,
RHOV, H2AC7, CALHM3, C19orf33, ATP5MC1P6, H3C9P, SLC43A3, UBE2L2, SLC27A2, AL022344.2, CD70, H2AC13, PZP2P, CTD-2138O14.1, DNPH1, H2AC15, LAMC3, RP11-448K10.1, BRINP3, ANXA8, GAL, IMPA2, SRMS, NDUFB4P2, SOX17,
SEC14L4, ATP1B3, H2BC7, H3P26, TMEM45B, TTLL8, UPF3AP3, FGL1, SACK1A, OTULINL, H2BC13, OXCT1, H2AJ, OR51R1P, H2AC11, RP1-34B20.21, RPS26P5, RP11-350O14.18, CHRNA10, ZBTB7B, HOXC5, MAGEA12, FEN1, TFRC, PITX1,
H3C7, ZBTB45P2, RPS2P25, RASSF1, GPATCH4, H2BC17, GPRIN2, LRFN4, RP11-145E5.5, AC007326.1, BEGAIN, H2BC9, BRIX1, EBP, RP11-718M20.5, H2BC18, ZYG11A, MCM2, OAS1, RP13-672B3.5, AC004840.8, ZNF831, CDA, RP11-354B3.1, H2BC21,
NADK2, NKX2-8, THOC3, SERPINB5, PMM2P1, CTD-2146O16.1, DNAJC21, SLC39A8, TMPRSS3, PRTN3, GKN2, AL022578.1, H3C1, RP11-864G5.7, ACP4, H4C8, CHMP2B, RP3-363L9.1, CAPG, TLL1, ANXA2R, OOSP1P1, CTD-2015B23.2, RP11-573D15.1, PROC,
CYCSP41, ZBTB32, RP11-263F14.3, RP11-155N3.4, PRDM15, H2BC12L, TMEM106C, CTD-2165H16.3, PRPS2, POP7, RP11-216N14.5, PGAP2, H4C16, GCHFR, MRPL36, ANKRD60, RP11-259G18.1, PDCD6, REXO4, CARD10, GATA2, CHST13, H2AC20, RP1-27C22.1, MYC
